Phenotype: Progressive hearing impairment
Species: Homo sapiens
Database: Human Phenotype Ontology gene annotations
Description: A form of hearing impairment that remains stable over time.
Identifier: HP:0001730
Synonyms: Progressive hearing loss
Parent terms: is a Hearing impairment
Child terms with annotated genes: Progressive sensorineural hearing impairment (55)

Genes with this phenotype in their diseases (10):
- DMXL2 (Dmx like 2): Polyendocrine-polyneuropathy syndrome (ORPHA:453533, frequent); polyendocrine-polyneuropathy syndrome (OMIM:616113, 1/3)
- GOSR2 (golgi SNAP receptor complex member 2): muscular dystrophy, congenital, with or without seizures (OMIM:620166, 1/2)
- MIR96 (microRNA 96): autosomal dominant nonsyndromic hearing loss 50 (OMIM:613074)
- MYO3A (myosin IIIA): autosomal recessive nonsyndromic hearing loss 30 (OMIM:607101)
- PEX11B (peroxisomal biogenesis factor 11 beta): peroxisome biogenesis disorder 14B (OMIM:614920, 1/1)
- POLR3GL (RNA polymerase III subunit GL): short stature, oligodontia, dysmorphic facies, and motor delay (OMIM:619234, 1/3)
- SERPINB6 (serpin family B member 6): autosomal recessive nonsyndromic hearing loss 91 (OMIM:613453)
- TBC1D24 (TBC1 domain family member 24): autosomal dominant nonsyndromic hearing loss 65 (OMIM:616044, 19/19)
- TWNK (twinkle mtDNA helicase): progressive external ophthalmoplegia with mitochondrial DNA deletions, autosomal dominant 3 (OMIM:609286, occasional)
- WFS1 (wolframin ER transmembrane glycoprotein): Wolfram-like syndrome (OMIM:614296, 1/2)

Further genes annotated to more specific terms (52):
- MCM2 (minichromosome maintenance complex component 2)
- IARS2 (isoleucyl-tRNA synthetase 2, mitochondrial)
- GFER (growth factor, augmenter of liver regeneration)
- ALMS1 (ALMS1 centrosome and basal body associated protein)
- MT-CO2 (mitochondrially encoded cytochrome c oxidase II)
- FGF3 (fibroblast growth factor 3)
- MT-TV (mitochondrially encoded tRNA valine)
- MT-TL1 (mitochondrially encoded tRNA leucine 1 (UUA/G))
- DIAPH1 (diaphanous related formin 1)
- MT-TS2 (mitochondrially encoded tRNA serine 2 (AGU/C))
- P2RX2 (purinergic receptor P2X 2)
- MT-ND5 (mitochondrially encoded NADH dehydrogenase 5)
- GATA3 (GATA binding protein 3)
- SYNE4 (spectrin repeat containing nuclear envelope family member 4)
- NUTM2B-AS1 (NUTM2B antisense RNA 1)
- MT-TK (mitochondrially encoded tRNA lysine)
- KMT2D (lysine methyltransferase 2D)
- NDUFA1 (NADH:ubiquinone oxidoreductase subunit A1)
- GIPC1 (GIPC PDZ domain containing family member 1)
- TPRN (taperin)
- MPZ (myelin protein zero)
- NOTCH2NLC (notch 2 N-terminal like C)
- MPZL2 (myelin protein zero like 2)
- LRP12 (LDL receptor related protein 12)
- MYH14 (myosin heavy chain 14)
- SLC30A9 (solute carrier family 30 member 9)
- ABCD3 (ATP binding cassette subfamily D member 3)
- MT-TW (mitochondrially encoded tRNA tryptophan)
- MT-CYB (mitochondrially encoded cytochrome b)
- MT-CO3 (mitochondrially encoded cytochrome c oxidase III)
- LARS2 (leucyl-tRNA synthetase 2, mitochondrial)
- MT-ND1 (mitochondrially encoded NADH dehydrogenase 1)
- MYO6 (myosin VI)
- POU3F4 (POU class 3 homeobox 4)
- GSDME (gasdermin E)
- RILPL1 (Rab interacting lysosomal protein like 1)
- NLRP3 (NLR family pyrin domain containing 3)
- MT-TL2 (mitochondrially encoded tRNA leucine 2 (CUN))
- SCD5 (stearoyl-CoA desaturase 5)
- MT-TQ (mitochondrially encoded tRNA glutamine)
- MT-TF (mitochondrially encoded tRNA phenylalanine)
- TIMM8A (translocase of inner mitochondrial membrane 8A)
- MT-TH (mitochondrially encoded tRNA histidine)
- MT-TS1 (mitochondrially encoded tRNA serine 1 (UCN))
- MT-CO1 (mitochondrially encoded cytochrome c oxidase I)
- GRXCR1 (glutaredoxin and cysteine rich domain containing 1)
- OPA1 (OPA1 mitochondrial dynamin like GTPase)
- ATP1A3 (ATPase Na+/K+ transporting subunit alpha 3)
- MT-ND6 (mitochondrially encoded NADH dehydrogenase 6)
- ARSG (arylsulfatase G)
- ACTG1 (actin gamma 1)
- MT-TC (mitochondrially encoded tRNA cysteine)
